Organism: Homo sapiens
Source: miEAA, NPInter mature

microRNAs (106):
hsa-miR-1207-3p, hsa-miR-1225-3p, hsa-miR-1227-3p, hsa-miR-1228-3p, hsa-miR-1246, hsa-miR-1252-5p, hsa-miR-1255a, hsa-miR-1255b-5p, hsa-miR-125a-3p, hsa-miR-125b-1-3p, hsa-miR-1270, hsa-miR-1272, hsa-miR-1285-3p, hsa-miR-1287-5p, hsa-miR-129-1-3p, hsa-miR-129-2-3p, hsa-miR-1296-5p, hsa-miR-1323, hsa-miR-1324, hsa-miR-135a-3p, hsa-miR-15a-3p, hsa-miR-15b-3p, hsa-miR-16-1-3p, hsa-miR-182-3p, hsa-miR-1825,
hsa-miR-183-3p, hsa-miR-186-3p, hsa-miR-1909-3p, hsa-miR-193b-3p, hsa-miR-195-3p, hsa-miR-19a-3p, hsa-miR-19b-1-5p, hsa-miR-203a-3p, hsa-miR-205-3p, hsa-miR-2113, hsa-miR-2114-3p, hsa-miR-2115-3p, hsa-miR-224-3p, hsa-miR-23b-3p, hsa-miR-24-1-5p, hsa-miR-2909, hsa-miR-30a-3p, hsa-miR-30b-3p, hsa-miR-30c-1-3p, hsa-miR-30d-3p, hsa-miR-30e-3p, hsa-miR-3132, hsa-miR-3136-5p, hsa-miR-3153, hsa-miR-3159,
hsa-miR-3162-5p, hsa-miR-3163, hsa-miR-3166, hsa-miR-3167, hsa-miR-33a-3p, hsa-miR-33b-3p, hsa-miR-340-3p, hsa-miR-361-3p, hsa-miR-373-3p, hsa-miR-424-3p, hsa-miR-425-3p, hsa-miR-4253, hsa-miR-4278, hsa-miR-4282, hsa-miR-4311, hsa-miR-4319, hsa-miR-455-3p, hsa-miR-488-3p, hsa-miR-493-3p, hsa-miR-494-3p, hsa-miR-497-3p, hsa-miR-515-3p, hsa-miR-517-5p, hsa-miR-517b-3p, hsa-miR-517c-3p,
hsa-miR-519e-3p, hsa-miR-522-3p, hsa-miR-532-3p, hsa-miR-539-5p, hsa-miR-541-3p, hsa-miR-548c-3p, hsa-miR-548d-3p, hsa-miR-548m, hsa-miR-548u, hsa-miR-550a-5p, hsa-miR-551b-3p, hsa-miR-578, hsa-miR-582-3p, hsa-miR-593-3p, hsa-miR-596, hsa-miR-605-5p, hsa-miR-612, hsa-miR-616-3p, hsa-miR-620, hsa-miR-625-3p, hsa-miR-633, hsa-miR-652-3p, hsa-miR-665, hsa-miR-670-3p, hsa-miR-7-2-3p,
hsa-miR-759, hsa-miR-770-5p, hsa-miR-876-3p, hsa-miR-888-3p, hsa-miR-889-3p, hsa-miR-922

microRNA set: ARCN1
